Liver Neoplasms
Homo sapiens, Comparative Toxicogenomics Database

Identifier: MESH:D008113

Marker or mechanism genes (136):
- CRABP1 (cellular retinoic acid binding protein 1): PMID 19233941
- MYO5B (myosin VB): PMID 25058030
- TOP2A (DNA topoisomerase II alpha): PMID 30132517
- CCND1 (cyclin D1): PMID 27064257
- CIDEA (cell death inducing DFFA like effector a): PMID 25058030, 28108177
- DICER1 (dicer 1, ribonuclease III): PMID 24478143
- BRAF (B-Raf proto-oncogene, serine/threonine kinase): PMID 17514646
- CGREF1 (cell growth regulator with EF-hand domain 1): PMID 28108177
- STAT3 (signal transducer and activator of transcription 3): PMID 12957465
- APCS (amyloid P component, serum): PMID 20195826
- NUDCD3 (NudC domain containing 3): PMID 19233941
- PLS1 (plastin 1): PMID 17114358
- YIF1A (Yip1 interacting factor homolog A, membrane trafficking protein): PMID 19233941
- TTLL9 (tubulin tyrosine ligase like 9): PMID 19233941
- PTPRO (protein tyrosine phosphatase receptor type O): PMID 19233941, 20163174
- GSTM1 (glutathione S-transferase mu 1): PMID 21214675
- MACIR (macrophage immunometabolism regulator): PMID 30705370
- CCDC134 (coiled-coil domain containing 134): PMID 19233941
- DDX54 (DEAD-box helicase 54): PMID 19233941
- ATP7B (ATPase copper transporting beta): PMID 11509115
- GADL1 (GAD like acidic amino acid decarboxylase 1): PMID 19233941
- XPC (XPC complex subunit, DNA damage recognition and repair factor): PMID 24084170
- ABTB3 (ankyrin repeat and BTB domain containing 3): PMID 19233941
- TNK2 (tyrosine kinase non receptor 2): PMID 19233941
- HCFC1 (host cell factor C1): PMID 19255062
- CXCL1 (C-X-C motif chemokine ligand 1): PMID 33010264
- KRAS (KRas proto-oncogene, GTPase): PMID 10629081, 12211074
- SLC2A1 (solute carrier family 2 member 1): PMID 26943884
- NEAT1 (nuclear paraspeckle assembly transcript 1): PMID 27064257
- DCD (dermcidin): PMID 20195826
- MALAT1 (metastasis associated lung adenocarcinoma transcript 1): PMID 27064257
- PPARG (peroxisome proliferator activated receptor gamma): PMID 20143881
- NR1I3 (nuclear receptor subfamily 1 group I member 3): PMID 19233941, 19482888, 22293087, 24449422, 28218408
- PDRG1 (p53 and DNA damage regulated 1): PMID 19233941
- CLSTN2 (calsyntenin 2): PMID 19233941
- LINGO2 (leucine rich repeat and Ig domain containing 2): PMID 19233941
- CCR4 (C-C motif chemokine receptor 4): PMID 19233941
- OAT (ornithine aminotransferase): PMID 28108177
- CCNH (cyclin H): PMID 30705370
- CHN2 (chimerin 2): PMID 19233941
- SLC40A1 (solute carrier family 40 member 1): PMID 21785164
- NCOR1 (nuclear receptor corepressor 1): PMID 27064257
- CPT1B (carnitine palmitoyltransferase 1B): PMID 25058030
- CDKN1B (cyclin dependent kinase inhibitor 1B): PMID 16391232
- SNHG11 (small nucleolar RNA host gene 11): PMID 17114358
- SIX3 (SIX homeobox 3): PMID 19233941
- PRKCE (protein kinase C epsilon): PMID 19233941
- SNX10 (sorting nexin 10): PMID 28108177
- UGDH (UDP-glucose 6-dehydrogenase): PMID 17114358
- HEBP2 (heme binding protein 2): PMID 25058030
- SCD (stearoyl-CoA desaturase): PMID 12419843
- EFNB2 (ephrin B2): PMID 19233941
- CTNNB1 (catenin beta 1): PMID 10467420, 21047994
- STAC3 (SH3 and cysteine rich domain 3): PMID 28108177
- ZSCAN22 (zinc finger and SCAN domain containing 22): PMID 19233941
- ITIH1 (inter-alpha-trypsin inhibitor heavy chain 1): PMID 17114358
- PRICKLE2 (prickle planar cell polarity protein 2): PMID 19233941
- HSDL2 (hydroxysteroid dehydrogenase like 2): PMID 25058030
- APC (APC regulator of Wnt signaling pathway): PMID 27064257
- GRIK2 (glutamate ionotropic receptor kainate type subunit 2): PMID 30705370
- TTC39A (tetratricopeptide repeat domain 39A): PMID 17114358
- CYP2E1 (cytochrome P450 family 2 subfamily E member 1): PMID 17093202
- MYC (MYC proto-oncogene, bHLH transcription factor): PMID 11532874, 8807143
- HERC3 (HECT and RLD domain containing E3 ubiquitin protein ligase 3): PMID 19233941
- AHR (aryl hydrocarbon receptor): PMID 19996281, 30346592
- ASNS (asparagine synthetase (glutamine-hydrolyzing)): PMID 28108177
- CDKN2B (cyclin dependent kinase inhibitor 2B): PMID 33010264
- SLC38A9 (solute carrier family 38 member 9): PMID 19233941
- CDKN1A (cyclin dependent kinase inhibitor 1A): PMID 33010264
- A: PMID 15175105
- SLC11A2 (solute carrier family 11 member 2): PMID 19233941
- ABL1 (ABL proto-oncogene 1, non-receptor tyrosine kinase): PMID 19233941
- HIGD2A (HIG1 hypoxia inducible domain family member 2A): PMID 19233941
- SPATA21 (spermatogenesis associated 21): PMID 19233941
- SLC66A3 (solute carrier family 66 member 3): PMID 25058030
- SRMS (src-related kinase lacking C-terminal regulatory tyrosine and N-terminal myristylation sites): PMID 19233941
- TP53 (tumor protein p53): PMID 12378512, 16410370
- ASH1L (ASH1 like histone lysine methyltransferase): PMID 27064257
- EXOSC2 (exosome component 2): PMID 19233941
- FOSB (FosB proto-oncogene, AP-1 transcription factor subunit): PMID 26411935
- BAP1 (BRCA1 associated deubiquitinase 1): PMID 25231345
- IGF2 (insulin like growth factor 2): PMID 12127304
- NUDT7 (nudix hydrolase 7): PMID 25058030
- NR1H4 (nuclear receptor subfamily 1 group H member 4): PMID 23178280, 24091600, 24189133, 29142166, 30556042
- WDR17 (WD repeat domain 17): PMID 19233941
- TCF4 (transcription factor 4): PMID 19233941
- NDRG1 (N-myc downstream regulated 1): PMID 15341671
- KRT8 (keratin 8): PMID 19409407, 19796649
- MAPK14 (mitogen-activated protein kinase 14): PMID 17468757
- NOP16 (NOP16 nucleolar protein): PMID 19233941
- LARGE1 (LARGE xylosyl- and glucuronyltransferase 1): PMID 19233941
- GNMT (glycine N-methyltransferase): PMID 21137059
- FLCN (folliculin): PMID 19233941
- WSCD1 (WSC domain sialate O sulfotransferase 1): PMID 19233941
- JUN (Jun proto-oncogene, AP-1 transcription factor subunit): PMID 12127263, 24183702
- ANXA7 (annexin A7): PMID 25058030
- KRT18 (keratin 18): PMID 19409407, 19796649
- NFE2L2 (NFE2 like bZIP transcription factor 2): PMID 20722399, 35523338
- RAF1 (Raf-1 proto-oncogene, serine/threonine kinase): PMID 19499222
- CDKN2A (cyclin dependent kinase inhibitor 2A): PMID 12378512, 16317707, 27064257, 33010264
- RTP3 (receptor transporter protein 3): PMID 17693185
- HULC (hepatocellular carcinoma up-regulated long non-coding RNA): PMID 28765279
- NAT2 (N-acetyltransferase 2): PMID 19666988
- GPX3 (glutathione peroxidase 3): PMID 20195826
- FST (follistatin): PMID 12203361
- PSMA4 (proteasome 20S subunit alpha 4): PMID 20195826
- ADAMTS17 (ADAM metallopeptidase with thrombospondin type 1 motif 17): PMID 19233941
- ANXA4 (annexin A4): PMID 19233941
- DPP10 (dipeptidyl peptidase like 10): PMID 19233941
- GJB1 (gap junction protein beta 1): PMID 2559087
- ESM1 (endothelial cell specific molecule 1): PMID 28108177
- TRMT11 (tRNA methyltransferase 11): PMID 30705370
- DACT2 (dishevelled binding antagonist of beta catenin 2): PMID 25058030
- TMEM132D (transmembrane protein 132D): PMID 19233941
- TOP1 (DNA topoisomerase I): PMID 30132517
- XPA (XPA, DNA damage recognition and repair factor): PMID 24084170
- PHGDH (phosphoglycerate dehydrogenase): PMID 28108177
- PTER (phosphotriesterase related): PMID 25058030
- ESR1 (estrogen receptor 1): PMID 16712894
- ACOT1 (acyl-CoA thioesterase 1): PMID 25058030
- TERT (telomerase reverse transcriptase): PMID 27064257
- ABCB1B: PMID 27193730
- GPX2 (glutathione peroxidase 2): PMID 28108177
- EGLN3 (egl-9 family hypoxia inducible factor 3): PMID 28108177
- TOX3 (TOX high mobility group box family member 3): PMID 28108177
- TRIO (trio Rho guanine nucleotide exchange factor): PMID 19233941
- IFT88 (intraflagellar transport 88): PMID 9362446
- FHIT (fragile histidine triad diadenosine triphosphatase): PMID 12112319
- PPARA (peroxisome proliferator activated receptor alpha): PMID 20143881, 29134746
- MMP14 (matrix metallopeptidase 14): PMID 33010264
- MACROD2 (mono-ADP ribosylhydrolase 2): PMID 27064257
- HRAS (HRas proto-oncogene, GTPase): PMID 10874023, 12082015, 12127263, 16410370, 17514646
- ANXA2 (annexin A2): PMID 19233941
- TNF (tumor necrosis factor): PMID 24183702
- TGFA (transforming growth factor alpha): PMID 8807143
- ZDHHC2 (zDHHC palmitoyltransferase 2): PMID 25058030, 28108177

Therapeutic target genes (15):
- CSF2 (colony stimulating factor 2): PMID 17326190
- CSF3 (colony stimulating factor 3): PMID 9018096
- GPER1 (G protein-coupled estrogen receptor 1): PMID 30641053
- HGF (hepatocyte growth factor): PMID 8807143
- HMOX1 (heme oxygenase 1): PMID 17002867
- IFNA1 (interferon alpha 1): PMID 14633663
- IL12A (interleukin 12A): PMID 17326190
- IL12B (interleukin 12B): PMID 17326190
- IL2 (interleukin 2): PMID 18298334
- LINC-ROR (long independently transcribed non-coding RNA, regulator of reprogramming): PMID 36576707
- LTF (lactotransferrin): PMID 12079509
- MIR148A (microRNA 148a): PMID 32268151
- MIR29A (microRNA 29a): PMID 21175813
- NFE2L2 (NFE2 like bZIP transcription factor 2): PMID 20722399, 35523338
- TNFSF10 (TNF superfamily member 10): PMID 18980244
